Organism: Homo sapiens
Source: ChEA3 tissue library, upper GI
Content: genes co-expressed with the factor in samples of this tissue

Co-expressed genes (300):
MRGPRX2, MRGPRX1, SGO1P2, SUMO1P1, MEMO1P3, RP11-255M6.1, RP11-71H17.1, PDCL3P6, RP11-240B13.2, PAQR9, RPL5P27, KRT18P36, LGI3, NYAP1, AC013470.6, RP11-94D20.1, RP11-435F17.1, ELAVL2, MYH1, CBLN3, RP11-85G20.1, DTX1, PRKXP1, RP11-124G5.1, RP11-1109M24.14,
ZFP91-CNTF, AC079753.4, PARL, SIRPB2, RPS4XP18, SCRT1, LHX2, FAM8A1, RPS4XP14, NALF2, HORMAD1, PAX4, TBX4, ZNF674, SAMD5, RP1-159A19.3, ZIK1P1, SLC6A17, CLEC2L, SVOP, RP11-333A23.1, FASLG, SLFN12L, TENT4B, CYP3A51P,
GLP1R, FLJ42102, BX842568.4, PLCXD2, USH1C, CELA2A, PTH2R, RP11-452N17.1, PABPC1L2A, NOTCH2P1, RORA, RP11-84O12.2, RPLP0P2, EEF1DP1, KRTAP4-1, ACTBP11, CACNA1B, TH, SHLD2P1, RP11-30L15.4, TMEM198, RPL31P2, CENPS-CORT, ADGRE2, EIF4BP6,
RPL35P9, ANKEF1, PLEKHG7, ZNF564, SLC4A1AP, SYNPO2L, RPL5P10, ZRANB3, SINHCAF, TAF9, EPB41L4A, RPL5P14, LYSET, SYT2, RP11-44M6.3, RP11-220D10.1, TRIM60P19, MARCHF11, OMA1, RPS2P6, KPTN, RPL23AP85, NACAP7, SOX17, TNFSF11,
COX5B, R3HDM2P2, RSU1P2, RP5-1198O20.5, CFAP157, IRAK1BP1, CDH18, SPATC1L, AC138517.6, DBF4B, TMEM156, CTLA4, SBK1, CACNG2, CTNND2, RSL24D1, CACNG3, NSRP1, MRPL24, TCF7L2, PIGX, CNTNAP3B, SUGT1P3, KCNA7, RP11-128B16.5,
MCPH1, NUDT14, MAP4K1, CASS4, UXT, PLAAT2, PIWIL2, EEF1A1P19, KLHL14, SERPINA10, MTCO1P15, RUMY3, LZTFL1, NANOS3, CNPY3, TNRC18P3, DRC10, RPS4XP6, RPL23AP41, EPHA4, RP11-1060J15.3, KBTBD11, F2RL2, SEC61B, PTPMT1,
TMEM78, GSTA9P, SNAPIN, CHURC1, ZSCAN4, TEX9, ABHD15, TCEANC, VENTX, MAGED1, MTND1P9, HAP1, DTWD1, KRTAP4-16, FAM156A, RASSF9, SWSAP1, PTTG2, SEC61A2, AGGF1P8, ZNF585B, SOX18, SSX2B, AC110926.4, RSPO1,
TMEM237, RPSAP15, SLC39A4, STX2, IGHVII-23-1, CXXC4, TRAPPC2L, PATE2, IGLON5, ATP5IF1, CCDC81, RP11-12A20.7, HYKK, ZC2HC1A, SH2D3A, NKIRAS1, LRRC42, FAM222B, TERF1, PATE4, TMPRSS12, GPKOW, LRRC37BP1, PPP3CA, VRK3,
ENKD1, FAM120C, THAP12, OR7E59P, DPM3, UBE2E3, NDUFAB1, BAGE2, GAD2, BORCS8, ANKMY2, SEC14L6, C16orf46, MSRB2, ZNF48, FAM9C, CTC-281F24.3, THNSL1, MYCBPAP, RFC3, BIN1, LCN12, SLC51B, C4orf36, ACTR1A,
EML5, PTPRD, PIF1, TRIM32, PHYHIPL, AMACR, HAGHL, CEP97, LA16C-431H6.6, EEF1B2P7, DTNB, NR1I3, PCDHA12, GABRA2, INGX, SLC4A8, WEE1, CCN6, CLEC7A, RPUSD3, SUB1, PEX11A, TMCO4, ZMYND10, EDNRA,
RP11-359H3.1, RPS4XP5, ARHGEF39, CLK3, RNFT2, SNRPF, PTCD2, SMOX, GRK3, SLC10A4, RRP36, CIMAP3, SOX12, CD84, GABRA1, RP11-402G3.4, MSI1, PPM1E, RPL36, RPS6KA6, CCDC13, CLIP3, BLOC1S3, NLGN1, MISFA,
SLC22A7, MAGEH1, KCNJ5, FABP6, RPL13P2, AC008072.1, DYNLRB1, PRDM7, PLCD3, CEP57L1, CCDC8, DIP2A, CYSLTR1, ARSJ, RPL37AP1, SNAP25, ASAH1, TREML2, REL, CCDC160, NOVA1, ERN1, RP11-820K3.3, STAM2, TDRD12

Transcription factor: ZNF660 (zinc finger protein 660)
